angiokeratoma
Danio rerio, Alliance of Genome Resources disease annotations

A vascular, horny neoplasm of the skin characterized by TELANGIECTASIS and secondary epithelial changes including acanthosis and hyperkeratosis.

Identifier: DOID:479
Synonyms: angiokeratoma of skin; Angiokeratomas; cutaneous angiokeratoma; skin angiokeratoma
Parent terms: is a skin hemangioma; is a Vascular Tissue Neoplasms
Evidence codes: IEA electronic annotation

Associated genes (1):
- naga (N-acetylgalactosaminidase, alpha): implicated via orthology, IEA based on NAGA (Hsa)
